microRNA set: extracellular matrix (GO:0031012)
Species: Gallus gallus
Database: miEAA, GO Annotations indirect mature

microRNAs (1):
- gga-miR-221-3p
